Organism: Mus musculus
Source: DIANA-TarBase v9

Targets supported by HITS-CLIP (4):
- B3gnt7 (UDP-GlcNAc:betaGal beta-1,3-N-acetylglucosaminyltransferase 7)
- Ttll4 (tubulin tyrosine ligase-like family, member 4)
- Cnot6 (CCR4-NOT transcription complex, subunit 6)
- Pbrm1 (polybromo 1)

microRNA: mmu-miR-3062-5p
